Organism: Mus musculus
Source: TFLink, small- and large-scale evidence (part 1 of 2)

Targets (5826):
Dedd, Rusf1, Parp4, Trappc12, Tm9sf1, Pias4, Adh5, Mtmr2, Matcap1, Mrm1, Ddrgk1, Prpf38b, Tia1, Rab3gap2, Gba1, Dusp11, Zc3h18, Acaa1a, Cmc4, Atp5f1e, Cpeb2, Ccpg1, Cdpf1, Pnpla2, Josd1,
Plekhh1, Mrpl17, Fignl1, Slc44a3, Cert1, Nploc4, Zyg11b, Tpx2, Mt2, Ywhag, Rbm18, Chsy1, Hoxb9, Vps16, Sdf4, Ndufaf7, Hmga2, Lrfn5, Laptm4a, Eef1d, Ccdc126, Kntc1, Sh3gl1, Kctd15, Cdkl3,
Lmo2, Ark2c, Ppp3r1, Amacr, Ldlrad3, Zbtb42, Rars1, Echs1, Cacnb2, Evi5l, Gscdt, Eif1ad, Parg, Srsf6, Lima1, Inpp4a, Trank1, Mest, Gatd1, Ciao3, Sorcs1, Lyrm2, Leng8, Dag1, Smim14,
Cpz, Chst13, Derl1, Map3k20, Ago1, Gm9903, Senp1, Prkn, Wnt5a, Cep57, Sgms1, Cibar1, Uck1, Ubn1, Foxn4, Mbd5, Plekhg1, Btg3, Dst, Ebpl, Galnt10, Map1b, Gtf2a2, Hivep1, H3-3a,
Fhl4, Lyar, Plekhh3, Tsc22d4, Nutf2, Dnal4, Caprin1, Dicer1, Trim35, Izumo1, Litaf, Hkdc1, Glb1l, Rpl12, Nagk, Commd6, Dna2, Tlcd2, Lpcat1, Napepld, Riox2, Pik3r2, Msh4, Dop1a, Cd74,
Flad1, Stxbp1, Acin1, Raf1, Eny2, Dpf2, Znhit3, Hsd17b4, Spdye4b, Gpalpp1, Mllt10, Mrpl20, Sar1a, Snx25, Atp5mg, Snai2, Hyou1, Tmed7, Ss18l2, Chid1, Sdf2l1, Mthfd2, Ankrd54, Clcn6, Tprg1l,
Api5, Zfp11, Pard3b, Atosb, Npr1, Col4a1, Map3k3, Pold3, Fth1, Sh3bp5l, Xtbd1, Toporsl, Ift46, Epn1, Dcun1d3, Slc12a4, Eif2ak4, Cpsf1, Siah1a, Taf4, Smarce1, Cdkn2a, Lsm1, Spryd3, Cyp2u1,
Rsrc2, Dnajb1, Serhl, Gadd45a, Suv39h2, Tmem217, Ahi1, Slc30a9, Pcyt2, Gse1, Zfp786, Tbc1d14, Dmrtb1, Kcnma1, Ints3, Papss1, Eml6, Sf3b2, Gpsm2, Gosr1, Tmed2, Mob2, Unc5b, Mff, Thumpd1,
P2rx3, Cops7b, Pisd, Carnmt1, Vcl, Mtfr1l, Pafah1b1, Smim3, Gclm, Nsg1, Bcl6, Slc35a5, Papolb, Prdx6, Gcat, Phip, Bola2, Zscan26, Sema3c, Larp1, Atp5pd, Smad9, Armh3, Bet1, Rbks,
Atp5f1c, Alg5, Cobl, Mrpl44, Coq4, Adamts8, Lpar3, Prss12, Dio3, Taf1c, Hint2, Tmem223, Ing1, Usp5, Stk16, Gyg1, Atp5me, Tlnrd1, Clybl, Trim27, Hnrnph1, D5Ertd579e, Zfat, Gm10782, Unc13c,
Rabggta, Ccdc157, Gatm, H2az1, Bbc3, Zfp729a, Ap1g1, Ikbkb, Mpc2, Lrrc7, Filip1l, Eid2b, Prkdc, Rab37, Rpa3, Slc75a1, Degs1, Lclat1, Ube2e1, Eif2b3, Herpud1, Cdh3, Chn1, Slc31a1, Glce,
Gng12, Mt-Cyb, Fdft1, Pip4p1, Ufsp2, Rnf128, Cacng2, Mavs, Zbtb25, Mrc2, Fgf15, Phactr2, Ttc13, Ramp1, Gk5, Wdr11, Ptpdc1, Agl, Pgls, Rbm14, Ap3s2, Slc37a4, Cdc42bpb, Nipal2, Nbeal1,
Itih2, Slc25a51, Yju2, Luc7l2, Srek1ip1, Sipa1l3, Agbl3, Gm37988, Pdss1, D630045J12Rik, Inka1, Slc9a5, Igsf9, Adgrl1, Zfp12, Pdcd2, Odr4, Hsp90b1, Dyrk3, Tgif1, Ube2q2, Ssbp2, Dnmt3l, Klf5, Rad51ap1,
Rbmxl2, Pxn, Sgtb, Ewsr1, Fzd7, Mov10l1, Uqcrc1, Cenpn, 4921508M14Rik, Tmsb10, Nmu, Slc7a10, Rnase2a, Nr4a2, Trim17, Polr2b, Zbtb49, Ctbp1, Arf6, Zc3h14, Plxnb1, Mrpl54, Trpv2, Kazald1, Slc35e1,
Fbxo42, Ripk1, Wbp4, Rap2a, Naa12, Ahcyl2, Ska3, Insig1, Incenp, Fam98b, Cacna1d, Akt2, Nmt2, Ndufa10, Ndufaf6, Gnptab, Spc24, Spring1, Rapgef2, Asb8, Nrdc, Ywhah, Fubp1, Nipsnap2, Cald1,
Ppa2, Thada, Golm1, Stam2, Pkd2, Osgin2, Ghitm, Hsf2, Sacs, Mcmbp, Golga4, Rnf14, Zfyve9, Nip7, Acot12, Psma1, Spns2, Hpf1, Hlcs, Lsm14b, Kiaa0100, Vwa2, Cox7a2, Ttll8, Nsfl1c,
Atf7ip, Agbl5, Rmc1, Lpcat4, Dpm1, Ripk4, Itgb3bp, Lrrc73, Rrm2b, Sema5b, Qdpr, Rnf215, Rps6ka1, Rnf11, Tmem216, Dgki, Chkb, Map2k5, Gmcl1, Dnajb9, Lag3, Eps15, Thoc3, Luc7l, Rnf139,
Flnb, Slc41a3, Ap3b1, Ogfod2, Acbd5, Lats1, Ecpas, Tstd2, Naa30, Strip1, Capn10, Fbxl2, Zfp92, Acvr1b, Sqor, Ehd4, Jade1, Cimap1c, Glul, Relt, Txndc15, Keap1, Gm5464, Elf1, Ppp1r15b,
Fhip2a, Chpf, Yars1, Fosl1, Rad54b, Pcgf2, Abl1, Epg5, Strip2, Cyp20a1, Rmp64, Unc13b, Bcl11a, Lrif1, Lmbr1l, Zkscan2, Pcbp3, Dnajb2, Gabarapl1, Ormdl3, Prickle4, Ccnjl, Nectin3, Rnf121, Slc25a27,
Ido2, Wtap, Capn2, Cisd2, Tubgcp2, Ezh1, Capn15, Mettl1, Pias2, Rps15a, Pus7, Hace1, Szrd1, Ddx46, Zfp592, Hycc1, Gbx1, Pals1, Eeig1, Ldlrad4, Sec23b, Sik3, Nfrkb, Dcdc2c, Meioc,
Hopx, Hibadh, Elf2, Casc3, Swap70, Ubxn2b, E2f5, Cnr1, Nhlrc3, Phf13, Btg1, Poldip2, Reep2, Rpl18a, Arih1, Gm9821, Nos1ap, Uxt, Thumpd3, Ypel5, Galnt11, Cyp46a1, Zc3h12c, Rad18, Pgap2,
Trp53bp2, Dcaf8, Snx8, Mark2, Dnttip1, Entpd7, Fam110a, Axin2, Orai2, Mllt3, Ndufa6, Ubp1, Atxn7l3b, Vps37a, Ppp2r1b, Hook2, Ldha, Foxn2, St8sia5, Atp5pf, Actl6a, Srsf10, Atg12, Rusc2, Ccdc34,
Stard7, Fam110b, Ctdsp1, Enpp4, Mcph1, Mpv17l, Gm42791, Bckdha, Mtch1, Zfp287, Gaa, Stt3b, Brinp1, Ing3, Ogfod1, Jmy, Crabp1, Naxd, Ubb, Zfyve1, Dhx38, Tspyl2, Pno1, Pde8a, Deaf1,
Snrpb, Plcg1, Stxbp6, Plekhf2, Myo10, Ncdn, Sbspon, Adam9, Pikfyve, Hmbs, Calm2, Skil, Cox18, Mettl21a, Nod1, Kcnk2, Hmgb2, Dnah10, Pnrc2, Sema7a, Dph3, Rbbp6, Snx17, Cnep1r1, Fam187b,
Zfp13, Zbtb18, Ccdc127, Gid4, Crls1, Htra3, Htr1f, Dennd5a, C1ql1, Braf, Loxhd1, Rfc1, Zmym6, Cenpp, B3gnt7, Usp24, Prrc2b, Mmaa, Nudt4, Ppib, Zbtb1, Gars1, Tmem178b, Cacybp, Snx29,
Pcbp1, Nfe2l1, Rab28, Ctsl, Cd24a, Cnnm3, Usp16, Atg2a, Fuca1, Trappc13, Mis18bp1, Shcbp1l, Rbpj, Ccdc57, Traf5, Map2k7, Anxa1, Zmynd8, Eif4a3, Akap13, Surf4, Snx11, Rlf, Lix1l, Tmed3,
Tmem170b, Mapk1ip1l, Tma16, Clec2d, Rbm38, Hus1, Dync1li2, Fhip1b, Rb1cc1, Aldh18a1, Il3ra, Vpreb1a, Ppm1h, Knop1, Ralgapb, Eef1a1, Rfc5, Arl4d, Psip1, Slc25a3, Myo18a, Ggnbp1, Necab3, Zpbp2, Otulin,
Mpc1, Zfp623, Wdr24, Usp25, Tmem117, Olfm1, Amz2, Pi4k2b, Gm11168, Zfp810, Iars1, Coa7, Chp1, Wnt3a, Cabp1, Ppp2r5b, Ccz1, Shisa6, Ass1, Get4, Vmp1, Igsf11, Cdk17, Actg1, Kif13a,
Supt20, Tor1aip1, Tti2, Dab2ip, Spast, Nrbp1, Cdip1, Tbpl1, Tcf24, Lrrc8a, Tbc1d8, Arl6ip5, Jun, Ssbp1, Garem1, Ypel3, Anp32e, Chn2, Atpaf2, Ptges3l, Nuak1, Wdr77, Ext2, Myt1l, Hpgd,
Sccpdh, Snap29, Rhobtb1, Nxpe3, Tsc22d1, Retn, Tmem101, Traf3ip2, Dolk, Kctd18, Senp6, Xylt2, Nol4l, Tent4a, Arid5a, Mmadhc, Elp2, Opcml, Hsf2bp, Tmem39a, Stab2, Kctd2, Slc15a4, Rpp38, Pkig,
Nup58, Mllt11, Prss36, Gng10, Nkx6-2, Aebp2, Rps3a1, Myl12a, Tyw5, Fign, Gpatch2l, Cenpl, Ero1a, Arrdc3, Tnfsf8, Herpud2, Plekhb1, Fbxo33, Myadml2, Kat6b, Dis3l, Uqcrh, Dr1, Kcng3, Bhlhb9,
Camta1, Slf2, Parn, Tmem154, Cep126, Gng3, Chst11, Aqp3, Srxn1, Ginm1, Atp5mj, Utp3, Adam10, Slc31a2, Sox7, Trp53inp2, Ncam1, Lactb2, Mycbp2, Smim10l1, Paox, Dlg2, Ywhae, Wdfy1, Sfrp4,
Acacb, Pitpnm3, Prmt7, Uqcc4, Ift140, Ntmt1, Uap1, P4hb, Abhd17c, Itga8, Lrrc74b, Nup107, Dipk1a, Gpr25, Bud31, Tmem147, Dctd, Pank1, Ccdc59, Ddx55, Tnpo3, Glipr1, Whrn, Mlf2, Dazl,
Adck5, Slc4a4, Polr2c, Exoc5, Fitm2, Tox4, Zmiz1, Polr2m, Snrpd2, Dock10, Rps19, Sdc1, Nudt1, Emc8, Ptgfr, Mast4, Nop16, Klhdc3, Sugp2, Ranbp6, Tgfbr1, Tbx5, Apba3, Tbc1d31, Kcng2,
1810049J17Rik, Nagpa, Patj, Ankrd6, Gfm2, Mrpl30, Wdr83os, Lrrc42, Tut7, Cacna1g, Anapc16, Nrep, Calhm6, Hivep3, Trim32, Tent4b, Ubxn2a, Igfbp3, Gpr153, Cep295, Git2, Tor1b, Klf7, Kif3a, Terf2,
Sh2b3, Lrp11, Fam171a1, Misp3, Apmap, Zyx, Fa2h, Sik1, Gdf10, Fgf7, Arb2a, Rassf7, Zfyve27, Sppl2b, Xpnpep1, Slc43a2, Bag4, Mc2r, Atp6v1c1, Edem3, Ppp6r1, Gm5113, Dll3, Clic4, Ppm1d,
Acbd6, Stambpl1, Crim1, Fam76b, Gm21969, Sec24b, Ssbp3, Set, Coprs, Pms1, Tfg, Abcb4, G2e3, Ighv1-67, Asah1, Trp53rkb, Apbb2, Ccdc62, Scmh1, Hps3, Eps8, Ppp2ca, Scly, Adamts9, Nt5e,
Rfxap, Fam124b, Eid1, Uggt2, Rdh14, Ptgr3, Irf2bp1, Pelo, Gm2a, Isl2, Ap2m1, Ppp5c, Stpg1, Rragd, Osgep, Lrrfip1, Setd1a, Cycs, Cdk14, Dmxl1, Ccne1, Sh2d6, Abcf2, Fech, Pnma1,
Bckdk, Pih1d1, Nr5a2, Apbb1ip, Ash1l, Inpp5a, Zc3h8, Rwdd1, Cfap184, Tbcc, Mtmr12, Cnn3, Ddr2, Tbl1x, Pygo2, Sulf1, Dnajc11, Cab39, Rasgef1c, Magi1, Slc6a17, Crhr2, Cd276, Mamstr, Pole4,
Nvl, Zfand2b, Tesc, Ca11, Cep97, Romo1, Gm28778, Gprc5a, Kiss1r, Metrn, Vdac2, Ak9, Aktip, Man2a2, Smg6, Topors, Gorasp1, Creld2, Ano10, Ttc21a, Arl14ep, Stc2, Yipf2, Fnbp1, Zfp457,
Pwwp2a, Efnb2, Recql4, Bub3, Vopp1, Hcfc1r1, Pigv, Kpna3, Sfi1, Rbbp5, Mtres1, Nrsn1, Cstf2t, Sfrp2, Smim13, Nkapd1, Nxt2, Tmx1, Mideas, Zfpm1, Cep350, Atg4b, Prrg2, Ube2v1, Dnajc2,
Entpd1, Srrm1, Chrm3, Usp27x, Ccdc77, Sulf2, Chst10, Gm4861, Arid2, Gphn, Slc66a1, Kifc5b, Taf15, Slc46a3, Frmd5, Cyb561d1, Drg1, Rnaseh2b, Ttk, Dbn1, Drc3, Fam90a1b, Spty2d1, Slc35d1, Anp32b,
Psmb5, Lamtor3, Xrcc6, Use1, Mtpap, Bbx, Fibin, Pygo1, Baz1b, Fgf18, Cnot10, Slc25a46, Rmnd1, Pi4kb, Isy1, Phkb, Slc4a8, Nans, U2af1l4, Ppp1r15a, Pfpl, Fbxw7, Pmm1, Brd3, Rexo1,
Zfp945, Cdk8, Klf13, Fus, P3h3, Grina, Dclre1a, Slc27a3, Arhgap31, Polr2a, Exoc3, Bckdhb, Rasa2, Mars2, Mdm4, Ormdl1, Tbccd1, Kdm3a, Fzd3, Ssbp4, Psmd5, Abtb1, Aplp2, Col18a1, Ccdc134,
Spata13, Kpna2, Rnf220, Bcl9l, Tnfaip2, Ccdc136, Pithd1, Lzts1, Tnp2, Tas1r1, Cadm4, Proser2, Wbp1, Pnpla8, Peak1, Vkorc1l1, Zfr2, Exo1, Fgfr3, Npas1, Gpr160, Cherp, Foxo3, Polr3h, Slc9d1,
Zbtb45, Sar1b, Nop53, Emp1, Dido1, Cltc, Zfp105, Ccdc138, Elmo1, Dda1, Osmr, Ift54, Matr3, Cnot8, Ifrd2, Oasl1, Fbxw2, Cpeb3, Fdxr, Ube2g2, Ssr1, Urb2, Zbtb7a, Aldh1l2, Lats2,
E030018B13Rik, Ipo4, Socs3, Bend7, Gna11, Pjvk, Ptpru, Rabggtb, Fgd4, Cep192, Pear1, Pet117, Bmp7, H1f4, Nit1, A730071L15Rik, Abitram, Hps6, Stard9, B3galt1, Dot1l, Ptx3, Itga9, Adprs, Srd5a3,
Poldip3, Cilk1, Dnajc5, Top6bl, Pdia5, Trim47, Synj2bp, Vps37c, Ttc9c, Atm, Htra2, Psmd7, Arhgap10, Eeig2, Hapln4, Ogdhl, Rmnd5b, Glud1, Cyp39a1, Tmem260, Gins1, Gsk3a, Setdb2, Plagl1, Zfp874b,
Nr2c1, Orc6, Trappc6a, Prcd, Dhrs7b, Itgb1bp1, Wdr76, Picalm, Cenpu, Zfp706, Pdia3, Ppp1r12b, Miga1, Tex261, Qtman, Ddx28, Slc7a6os, Tbp, Plekhg5, Ccdc171, Cep70, Fam178b, Ccnt2, Eloc, Rufy2,
Exo5, Lcmt2, Kyat1, Tubb4b, Psmc2, Dgkz, Cul7, Anxa5, Immt, Zfp568, Atpaf1, Nt5c, Satb2, Map2k1, Slco2a1, Hmgb1, Gng8, Ccr10, Tefm, Eepd1, Lrrk1, Ebag9, Hdac11, Flvcr1, Gmds,
Tmem167b, Chrna3, Pde3b, Chtop, Zfp169, Cwc22, Slc6a21, Amer2, Anapc11, Ifit1bl2, Mttp, Zfp146, Lypla1, Gm5447, Cbx1, Fancc, Mfap1a, Kctd13, Tmx4, Exoc2, Ankrd13a, Lrp12, Mt1, Ctxnd1, Lhx1,
Lig4, Cdt1, Ptprk, Kcnab2, Nsmce4a, Kptn, Nectin1, Phyh, Bglap3, Csnk1g2, Pde4a, Tubb2a, Gtpbp4, Tra2b, Gm10719, Slc2a3, Ccdc116, Zfp871, Tomm22, Sgpl1, Kcnh4, Apoo, Dnmt1, Ppm1b, Rest,
Cfap45, Fyttd1, Nup188, Gtpbp3, Wwp1, Rpl9, Fam78a, Pam, Mrpl41, Galk2, Mrnip, Cmtm6, Inava, D930020B18Rik, Tgfb3, Klf16, Ensa, Mthfsd, Lzts2, Tab2, Stradb, Anp32a, Mtnd6, Cnst, Igsf5,
Phf3, Me2, Dipk1b, 8030441M13Rik, Hspa9, Slc1a5, Rnf2, Senp8, Serinc1, Tbc1d7, Mrpl43, Omd, Usp9x, Zfp516, Ksr2, Ranbp17, Cldn12, Ift20, Mast1, Vkorc1, A330017A19Rik, Plppr1, Arfip1, Ddx47, Dbp,
Arhgef40, Adamts15, Tgfbr3l, Hnrnph3, Sesn1, Cyp26a1, Yes1, Dusp3, Daglb, Nipsnap3b, Trnt1, Tmem208, Gemin7, Tmem175, Plscr1, Egfem1, Spats2l, Dut, Ptpra, Tiprl, Tecpr1, Pcmtd1, Bcs1l, Dnajc24, Hadha,
Erbb3, Arpc2, Dnm2, Meis1, Deptor, Ddx20, St7, Tnfaip6, Chchd2l2, Foxj2, Tm9sf2, Rffl, Pigz, Prrg4, Tmtc2, Sharpin, C1ql4, Csgalnact2, Zfp580, Kazn, Wdr25, Ep300, Tmem38a, Jmjd1c, Opa3,
Sh3rf3, Mrpl1, Scarb1, Mrps16, Rpl7a, D16Ertd472e, Sco1, Lmna, Ube3a, Foxm1, Kcnip4, Dtl, Rap1gap2, Atg16l2, Lysmd3, Dnajc8, Rmdn1, Vgll4, Slc25a30, Zfp112, Zswim8, Cdc42se1, Bmpr1a, Lcn2, Clcc1,
Zfp385b, Slc60a2b, Donson, Pacsin2, Atg14, Igf2r, Mapda, Supv3l1, Cox8a, Irf2bp2, Svil, Tfip11, Bag1, E2f7, Thg1l, Creb5, Zswim1, Inpp5b, Dcaf10, Fblim1, Lepr, Iyd, Polr1d, Pdzd7, Lrba,
Smchd1, Slc44a1, Dynlrb2, Islr2, Rpl36, Vac14, Ift38, Fdx1, Topbp1, Srcin1, Ddit3, Hint1, Pwwp2b, Clptm1l, Dcaf17, Eno2, Prpf3, Hic2, Stk39, Acad12, Fyn, Rpl11, Phlpp2, Zbtb38, Zfp646,
Dux, Shc1, Stx12, Prok2, Ccser2, Il17rb, Shisa7, Ccdc174, Tut4, Mtmr3, Hexim2, Ssna1, Armc6, Alkbh3, Ift43, Bag2, Zfp106, Wdr45b, Plpp2, Hsd3b1, Ric3, Pi16, Slc25a35, Spmip7, Mtcl1,
Cul5, Nosip, N4bp2l1, Rplp0, Letmd1, Tjp2, Usp48, Nmrk1, Cdc123, Zfp82, Ak8, Efhd2, Ice1, Slx9, Pdlim5, Rab35, Ppfia1, Grk4, Slc66a3, Akirin1, Ap5b1, Nme4, Hsf4, Eif2b4, Ddx1,
Harbi1, Bnip3l, Mtmr7, Ripor1, Fbxo45, Myh10, Trib2, Arfgef1, Scamp4, Creb3l1, Josd2, Arf3, Cdc42bpa, Scpep1, Ccng2, Cnih4, Bsg, Rtraf, Abi2, Abraxas2, Rnf166, Mfsd6l, Nr2f6, Micu2, Camk2d,
Pitpnc1, Myh7b, Afg3l2, Anxa2, Thbs4, Gmeb2, Snx5, Wbp1l, Cc2d2a, Dusp23, Sil1, Dtx4, Rasl2-9, Glt8d2, Clcn4, Riok3, Celsr2, Arl6ip4, Dguok, Med16, Zfp560, Aknad1, Atg5, Shisa3, Chchd3,
Cfap74, Zranb2, Septin8, Galnt1, Palld, Hmgcs1, Ak3, Slc30a5, Klhl29, Vps51, Taf7l2, Zfp668, Zfp329, Mrpl34, Polr1f, Mbnl1, Rpl36a, Safb2, Rpl5, Sephs2, Kcnn2, Tmem8b, Rin3, E130114P18Rik, Zcchc7,
Dlx6, Pi4ka, Dus1l, Atp6v1f, Cracd, Bola1, Uap1l1, Paics, Anapc1, Wdr54, Ubqln2, Rab10, Wdr31, Stk31, Aig1, Hemk2, Gm43302, Pag1, Psmd14, Rfng, Camkmt, Yeats2, Utp25, Katnip, Ccdc47,
Btbd10, Cln8, Hap1, Notch1, Nemp1, Pcca, Fam221b, Cd99l2, Ryr3, Pstk, Madd, Nedd1, Bok, Mrps26, Ap3m2, Zfp422, Rgl1, Zfp788, Tbca, Coq8a, Mb21d2, Ica1l, Sec61a1, Cnbd2, Pdcd10,
Nrde2, Zfp420, Ttc21b, Tmpo, Ruvbl2, Rab5if, Mbtd1, Zfp819, Zfp677, Acbd4, Sun2, Zbtb43, Mccc2, Lrrc59, Ak5, Gde1, Dffb, Gch1, Sphkap, Heatr5a, Chka, Sdhaf4, Gmpr2, Or6k4, Rnf187,
Gipc2, Emx2, Sephs1, Sod2, Samhd1, Cmya5, Vash1, Kif11, Wfs1, Apaf1, Meis2, Snrpa1, Map6, Ndufa8, P2rx6, Tmub2, Mroh8, Myl4, Dmac2l, Hjurp, Cyrib, Cep19, Ugdh, Map2k6, Tgm3,
Atad2b, Ranbp2, Morn5, Cdan1, Pvalb, Gsk3b, Fkbp3, C730034F03Rik, Pbx1, Psmb4, Avil, 9030612E09Rik, Tbl2, Atp13a3, Rtl8c, Pierce2, Ik, Tnfsf12, Lekr1, Il10rb, Ppp1r12c, Ubac2, Rhou, Sec22c, Sowahd,
Rgs12, Arl8a, Igf2bp2, Cmtr2, Ubxn8, Usp31, Phospho2, Ropn1l, Mybl2, Hecw2, Elovl1, Wasl, Proser1, Zscan12, Ralgds, Hook3, Myorg, Eid2, Elp1, Rfesd, Jmjd4, Bdh2, Anapc5, Myb, Arfgef3,
Ppfia3, Rchy1, Stat3, Gm5475, AU040320, Rad51, Mrpl52, Mtmr9, Ino80, Acadsb, Nek2, Otud7b, Polk, Syt13, Plgrkt, Nfkbiz, Tmem68, Mastl, Spry2, Eva1c, Lancl2, Limk2, Afdn, Clta, Hnrnpf,
Scamp5, Akap8l, Cdca3, Grcc10, Rbm47, Borcs6, Slc13a4, Cipc, Mapk9, Ccser1, Ptpa, Cpsf2, Gnai2, Zfp598, Nedd4, Slco3a1, Ube2m, Camk2b, Rbl1, Ist1, Arhgef2, Cyp51, Etl4, Dennd6b, Pltp,
Dclk1, Ddost, Zfp398, Mtmr6, Pard3, Klhl36, Lamtor2, H2ac13, Nfs1, Cfap210, Ccdc146, Pnn, Ykt6, Snrnp200, Pdcd2l, Rpl13, Mn1, Rad54l2, Rap1gap, Art3, Prr14, Arhgdia, Noxo1, Dpysl2, Birc5,
Gm21981, Gdf7, Shisa5, Stim2, Snx21, Cox19, Prdx5, Slc8a3, Arhgef10l, Golim4, Dusp22, Klhl18, Syne2, Eef2k, Dll1, Ggact, Orc2, Hsph1, Saa3, Mrgbp, Tnfaip8, Mthfr, Hcn3, Dimt1, Hnrnpk,
1810010H24Rik, Cdk11b, Mroh1, Kcnb2, Ccnq, Slc25a22, 4930583I09Rik, Map1s, Camk1, Pigk, Zfp697, Aacs, Plpp1, Lhx2, Ppp2r1a, Cyp2r1, Reep3, Nsun3, Tsnax, Tlcd1, Casp2, Zfp617, Zfp213, Ccdc186, Ptma,
Edf1, Anapc2, Mkks, Ric1, Zfp64, Tns2, Psph, Tmem123, Uba52, Enho, Slc16a14, Cpsf4, Rmnd5a, Pde4dip, Paxbp1, Morn2, Wnt5b, Tm2d3, Cpne7, Hrh2, Tars1, Nbr1, Zfp369, Hexd, Adnp2,
Afap1l2, Auts2, Cggbp1, Ppp1r3d, Cpsf3, Ski, Dlg1, Oacyl, Hspe1, Tmem70, Zkscan5, Eri3, Fads2, Tmem42, Jpt1, Ddx19b, Pdia6, Cpt2, Pafah1b2, Kdsr, Yipf6, Gem, Enpp2, Sgk1, Gpam,
Skp1, Zfp629, Zmynd19, Zfp511, Ctu2, Gpr85, Abcc10, Rab22a, Thsd4, Tbc1d9, Ralgps1, Nudt9, Tac1, Syncrip, Zfp597, Steap2, Smg5, Amdhd2, Mier1, Zfp128, Kcp, Rnf38, Prkab1, Cirsr, Stt3a,
Ap1g2, Satb1, Zfp518b, Ears2, Ddx10, Fbxo27, Ercc2, Gm20715, Etfa, Syt15, Cavin4, Map7d1, Kmt2d, Mia3, U90926, Xpnpep3, Pax2, Bicdl1, Arfgap2, Zfp280d, Vdac1, Cyb5r2, Cmip, Fdxacb1, Azin1,
Syn2, Slc7a7, Pura, Ercc6, Lss, Csrnp2, Rps19bp1, Entrep3, Exd1, Atp6v0a1, Pask, Sike1, Rnf44, Tmem79, Prickle1, Sfxn5, Bms1, Tesmin, Prkar2b, Sae1, Trib1, Zfp672, Zc3h7a, Lap3, Pbld2,
Exosc4, Idh2, Foxk1, Ttc39a, Cdv3, Dixdc1, Iqch, Slc18b1, Arap1, Zswim7, Vit, Lyrm4, Col1a1, Nags, Mrpl15, Snrpd3, Rrp7a, Aup1, Hs2st1, Zfp354b, 9130213A22Rik, Wnk1, Phf1, Vstm2b, Tchp,
Pmpca, Xrcc3, Naa16, Tsga10, Pgk1, Asic5, Ctdspl2, Diablo, Samd5, Gnptg, Lgals3bp, Krcc1, Ppp1r3e, Sema4c, Exosc5, Mgat4b, Ndufaf1, Snx14, Slc25a43, Ppef1, Hsp90aa1, Il1r1, Fam124a, Ntng2, Prkar1b,
Myo9b, Pip4k2a, Fbxo10, Rnaseh1, Bnc2, Hspa2, Ccbe1, Llgl1, Sdha, Atrx, Cebpz, Pkp1, Rif1, Zfp87, Nat10, Cystm1, Pabir1, Dock7, N4bp2l2, Ints4, Fam171b, Gipc1, Mia2, Mkrn2, F2r,
Ccdc88a, Cdk12, Kcnmb4, Maneal, Osbp2, Ptpre, Bend5, Dusp2, Kdm5a, Wdr62, Hormad1, Diaph2, BC024978, BB014433, Ap1m1, Pbx3, Rasgrf2, Jag1, Dlc1, Slc19a2, Ctu1, Gm26965, Acd, Dnai4, Ubald1,
2610008E11Rik, Angel2, Trappc1, Akr1b1, Ddx42, Atrnl1, Trim71, Enc1, Gapvd1, Prpf39, Gbp6, Trappc3l, Cad, Lmbrd1, Cbarp, Snx27, Bbof1, Ccn2, Plag1, Fam227b, Wdr90, Mrps21, Skida1, Frat2, Pum2,
Pgm5, Acox3, Ubald2, Umad1, Teddm2, Mutyh, Nrip1, Trappc14, Rad23a, Chchd1, Jak1, Amfr, Hmx1, Fndc3a, P3h1, Tmem80, Septin11, Ift70a1, Rnf10, Epc1, Afg3l1, Sntg2, Flna, Hmx3, Abcg1,
Isl1, Zfp655, Ddx19a, Chek1, Pola2, Wwox, Rev1, Ap3m1, Cwh43, Abl2, Eif1, Narf, Ttc27, Wasf1, Opa1, Tec, H2ac8, Hspa5, Rfx7, Cspp1, Slc35h1, Slc38a7, Fpgs, Eya1, Crlf2,
Klhl12, Abraxas1, Hcn4, Cul2, Ppid, Mrps2, Hif1a, Preb, Thnsl1, Prune1, Sart3, Epm2a, Impdh1, Dmrt1, Alyref, Pfdn2, Mitd1, Fxr2, Retreg3, Cpm, Pih1d2, Dym, Syne3, Ankrd24, Mettl8,
Galnt6, Nadk, Pfkp, Hdhd2, Chchd7, Ipo9, Evc2, Selenof, Sec16a, Adad2, Tmbim1, Polr3d, Tmem50a, Gstcd, Tdrd3, Fbxo48, Apoh, Aldh7a1, Usp2, Prkg2, Ugt1a6a, Arhgef39, Sars1, Mbnl2, Map2k4,
Uxs1, Ascc1, Ywhaz, Ankra2, Drc10, Sidt1, Gzf1, Endod1, Dusp7, Copb1, Gnmt, Kdm1a, Slmap, Supt7l, Rraga, Cops6, Rfk, Clasrp, Gtf2f2, Exosc1, Eif4a2, Zzz3, Nt5c3b, Traf6, Zfp438,
Ppil3, Taok3, Scnm1, Hps4, Marchf5, Cenpv, Inpp1, Cdc42se2, Ndufa2, Tgm2, Stam, Irf2, Zfp707, Izumo4, Cpne2, Adam22, Sin3b, Kdm6b, Ola1, Pigo, Gabrg3, Usp34, Kiz, Thop1, Tsg101,
Soat2, Ahsa2, Rcsd1, Psmc6, Pan3, Extl3, Taok2, Inpp5e, Plxdc1, Nampt, Atl1, Clip2, Chuk, Fank1, Abcd2, Rsrp1, Eif2s2, Cep95, Atp6v1a, Cep250, Garin1a, Phf21a, Zfp277, Amer3, Atp5f1d,
Smyd4, Mmp28, Crem, Pbxip1, Tmtc1, Gtpbp2, Ctdp1, Elovl5, Khsrp, Rbm22, Prdx4, Rab12, Usp54, Rb1, Mapre1, Tbl3, Glrx2, Mrps10, Foxl1, Ppp1r2, Mcidas, Pcsk4, Trim66, Plxnc1, Mylk,
Ddx39a, Try5, Erich1, Pdap1, Dapk1, Bpifc, Echdc2, Rab11a, Bop1, Mea1, Actr3, Tmem219, Cyb5d2, Slc25a29, Ythdf3, Birc2, Slc19a3, C1qtnf1, Yjefn3, Smndc1, Enoph1, Pcyox1, Vps4b, P2ry14, Chmp5,
Cc2d1b, Fbxl20, Kdelr3, A630023A22Rik, Tex12, B4galnt2, Kctd16, Map9, Tada2a, Rnf182, Tmem41b, Gbe1, Thsd7a, Zfp383, Epn2, Tsr3, Rac1, Rnf141, Ciapin1, Ppp1r16a, Tbx20, Gm9936, Zfp746, Mfsd2a, Slc35b2,
Gm28557, Pdpk1, Arhgap24, Galr3, Bud23, Noazfp, Pstpip2, Gfpt1, Lurap1l, Cdhr1, Mims1, Iba57, Larp1b, Rpn2, R3hdm4, Nrtn, Psmd1, Atn1, Golga5, Det1, Sycp2, Rexo5, Vapb, Tamm41, Mtbp,
Zbtb37, Mrpl53, Slc22a16, Stac, Wdr83, Arl2bp, Ostn, Rps27a, Txnl4a, Trmu, Rheb, Phlda1, Nme2, Dram2, Eri2, Rnf4, Tnip1, Klhdc4, Tfrc, Tex30, Ric8a, Cd47, Snx3, Vhl, Npc1,
Ankrd16, Ror2, Mtf2, Cep83, Slc61a1, Haus8, Mindy2, Taf10, Fam167a, Psme3, Gcn1, Cdkn1a, Carm1, Zfp451, Cbfa2t3, Klhl25, Rab7, Rps15, Cwc25, Synj2, Klhdc1, N4bp2, Agpat2, Tmem132c, Gpc3,
Fam81a, Cry2, E2f8, Kantr, Sepsecs, Ssx2ip, Stk40, Ddx6, Slc1a2, Rab4b, Myct1, Mapre2, Ube2d1, Gk, Osbpl9, Abca9, P3h2, Fam216a, Adam17, Slx1b, Sh3bp4, Tmem183a, Grin3b, Rabep2, Arl8b,
Chd1, Pgm3, Hddc3, Cnnm4, Esyt2, Irf1, Prcc, Tasp1, Lrrc58, Rnf217, Lonrf3, Slc19a1, Mcrip1, Myo1h, Ppp4r1, Ndel1, Prep, Asns, Fam107b, Actb, Mcm4, Fgf3, Dnlz, Spaca6, Pgap1,
Erbb2, Pabpc1, Ppat, Uspl1, Dsn1, Riok2, Mlh1, Slc39a14, Il6, Tuba1c, Gxylt2, Ric8b, Aimp1, Ube2i, Dhx30, Sergef, Ankzf1, Hdac4, Gbp4, Pycr1, Nxt1, Henmt1, Rrp1, Snai3, Slc35c1,
Urgcp, Gpx4, Hnrnpu, Nt5dc3, Akr1c18, Dnajb12, Pprc1, Cav1, Rarg, Zwint, Ei24, Rab3c, Plekha1, D3Ertd751e, Kirrel1, Mob3a, Plcb1, Taf1d, H13, Slc16a9, Macrod2, Mei4, Fam149b, Sfr1, Zfp326,
Greb1l, CN725425, 6430550D23Rik, Zfp664, Hinfp, Gtf2b, Fmnl1, Dbil5, Slc38a12, Brd10, Dennd4b, Usp36, Rtn4rl2, Cdca4, Atxn7l2, Scrn3, Limch1, Cux1, C2cd3, Arhgap21, Eif3a, Sbf1, 1600014C23Rik, Gm21992, Mlst8,
Kctd4, Zkscan8, Smarcad1, Selenot, Zfp593, Nubp1, Usp43, Dyrk2, P2ry2, Hmox2, Pkia, Eef1akmt2, Midn, Uchl5, Ate1, Egfl7, Gm26920, Larp4, Gpr139, Wdr36, Trappc2b, Brca1, Ccdc124, Mafk, Ddx51,
Mgme1, Srp14, Mbnl3, Ythdc1, Ube2e3, Hp1bp3, Ptger3, Ccdc184, Fkbp2, Bcl7b, Lrrc14, Nsun2, Cyfip1, Med28, Cadps, Uba2, Cnpy3, Pds5b, Tmem44, Kcnd3, Btbd9, Hey2, Cux2, Ogt, Uqcrc2,
Dnajc6, Prkar2a, Srsf5, Zfp963, Impdh2, Phospho1, Syp, Gm20695, Clint1, Zfyve16, Ahcyl1, B9d2, Fam50a, Rexo4, Fkbp8, Clgn, Patz1, Nipa2, Zswim4, Prdm15, Pom121l2, Sec62, Gm26938, Pdlim7, Ppp1r35,
Zfp770, Wdr45, Ptgs2, Psma2, Phf5a, Senp5, Kdg4, Shld2, Ptrhd1, Plekha3, Gemin2, Zfp553, Rom1, Unc5c, Gm20390, Otub2, Pink1, Ptp4a1, Casp8ap2, Plekhm2, Ankrd9, Spry1, Sptan1, Spata6l, Uchl1,
Sfswap, Cacna2d3, Srpk2, Pcgf6, Setx, Ggt7, Galnt4, Golm2, Yme1l1, Mtm1, Zdhhc7, C1galt1, Ipmk, Abcb6, Efhc1, Retreg2, Crat, Esrra, Kin, Tmem266, Gpr108, Rpl37, Cdc20, Rmdn3, Anks1b,
Wdfy2, Dennd10, Aars1, Htr4, Zfand5, Gpr84, Sec14l1, Hoxa1, Akain1, Prrt4, Atg10, Taf5l, Lias, Kansl1, Adat3, Spry4, Rps14, Fam20b, Apcdd1, Slc45a4, Ddi2, Eef1akmt3, Psmb2, Pcif1, Kansl2,
Orc4, Nudt19, Npffr1, Ldb1, Slc39a13, Rab40c, Atg4d, Psen2, Klc1, Setd5, Pphln1, Plod3, Tob2, Ttc32, Rgp1, Glra1, Pnldc1, Slc48a1, Ndufs8, Arhgap20, Tmem268, Pgap6, Tmem87b, Tyw1, Kpna1,
Phrf1, Rbm43, Zfp30, Tanc1, Ube2k, Hes1, Tln1, Elk4, Eaf1, Glyr1, Gli3, Vma12, Tanc2, Tubgcp4, Wasf2, Senp3, Alad, Gm10720, Taf8, Crkl, Nckap5l, Nsa2, Msrb3, Mien1, Prpf19,
Brd9, Pdf, Maml1, Arf4, Pigl, Hdac8, Tle2, Dhx32, Sirt7, Neil1, Homer3, Tmem198, Angptl8, Ciart, Zfp866, Ddx31, Camkv, Emc2, Gga2, Arhgef12, Ankrd46, Fam171a2, Casp3, Helz2, Pctp,
Ppp1r3f, Ube2z, Tpm1, Flvcr2, Slc27a2, Mrtfa, Trnau1ap, Rnf145, Nrg2, Amy1, Ufl1, Rasal2, Klhl35, Kcna4, Pcbd2, Zfp184, Abhd13, Arhgap26, Psme3ip1, Plekhh2, Sdk1, Grhpr, Gja3, Mgat1, Lrch1,
Osbpl6, Isoc1, Atg101, Lysmd2, Abhd2, Prkaa1, Espn, Bmyc, Lrriq3, Nudt21, Fasn, Ptpn21, Zfp612, Tceal3, Tspan15, Mxra7, Pcyt1a, Trpc3, Naa38, Zgpat, Tor3a, Hint3, Hnrnpa2b1, Cdyl, Fabp5,
Fam131a, Zfp637, Ints10, Vangl2, Arv1, Uhmk1, Slc35a3, Apc, Ank2, Crlf1, Mesd, Mctp1, Ephb3, Wnt11, Gm17268, Gin1, Zfp51, Chd1l, Sirpa, Sipa1, Pik3r3, H2ac4, Fkbp1a, Eif3f, Abcb9,
Setd6, Cept1, Acsl4, Tfam, Arhgef25, Serpinh1, Kcnc4, Irx2, Kcng1, Slc27a4, Akap17b, Ptbp1, Hbp1, Phf6, Dgkh, Aspscr1, Fnip2, Cntrob, Tmem25, Arpin, Atxn7l3, Arid4a, Nufip2, Anapc15, Gm9949,
Ptdss2, Zbtb20, Idh3g, Arpc1a, Vegfb, Atp2c1, Rpl22, Psmf1, Wdr12, Mettl14, Adprm, Dnaja4, Syf2, Gorasp2, Morn1, Cuta, Gm21974, Arid1a, Zscan25, Pnma8b, Ergic1, Eif4e, Stk32c, Dpysl3, Dtymk

Transcription factor: Atf4 (activating transcription factor 4)
